Organism: Schizosaccharomyces pombe
Source: PomBase single-locus phenotype annotations

Genes whose perturbation gives this phenotype (14):
- csk1 (cyclin-dependent kinase-activating kinase Csk1): csk1delta (deletion, cell growth assay) PMID:18231579
- mcm2 (MCM DNA helicase complex subunit Mcm2): cdc19-P1 (amino_acid_mutation, Not assayed or wild type, cell growth assay) PMID:9914167
- pcn1 (DNA polymerase delta processivity factor): pcn1-D150E (amino_acid_mutation, Not assayed or wild type, reporter gene assay) PMID:31149897
- pli1 (SUMO E3 ligase Pli1): pli1delta (deletion, Other) PMID:17515930
- pnk1 (DNA kinase/phosphatase Pnk1): pnk1delta (deletion, reporter gene assay) PMID:28922417
- pol1 (DNA-directed DNA polymerase alpha catalytic subunit POL1): swi7-1 (amino_acid_mutation, Not assayed or wild type, reporter gene assay) PMID:23071723
- rad15 (transcription factor TFIIH complex subunit Rad15): rad15-P (amino_acid_mutation, Not assayed or wild type, Other) PMID:7254221
- rad2 (FEN-1 endonuclease Rad2): rad2-44 (unknown, Not assayed or wild type, Other) PMID:7254221
- rad21 (mitotic cohesin complex non-SMC subunit Rad21): rad21-45 (amino_acid_mutation, Not assayed or wild type, Other) PMID:7254221
- rad9 (checkpoint clamp complex protein Rad9): rad9-T225C (amino_acid_mutation, Not assayed or wild type, Other) PMID:17515930
- rhp18 (postreplication repair E3 ubiquitin-protein ligase): rhp18delta (deletion, Other) PMID:17515930
- rqh1 (RecQ type DNA helicase Rqh1): rqh1delta (deletion, cell growth assay) PMID:9184215; rqh1delta (deletion, Other) PMID:10835372; rqh1delta (deletion, cell growth assay) PMID:31584934
- rti1 (DNA repair and recombination protein): rti1delta (deletion, Other) PMID:11104907
- srs2 (UvrD subfamily ATP-dependent DNA helicase): srs2delta (deletion, Other) PMID:17515930

Further genes annotated to more specific terms (5):
- ccr4 (CCR4-Not complex subunit Ccr4)
- erh1 (protein erh1)
- rad52 (DNA recombination mediator Rad52 (previously Rad22))
- smc6 (Smc5-6 complex SMC P-loop ATPase subunit Smc6)
- swi6 (heterochromatin (HP1) family chromodomain protein Swi6)

Phenotype: increased mitotic recombination
A cellular process phenotype in which the occurrence of mitotic recombination is increased.
Identifier: FYPO:0000473
Synonyms: increased mitotic recombination during vegetative growth
Parent terms: is a abnormal mitotic recombination
Child terms with annotated genes: increased mitotic recombination at rDNA (5)
